Gene set: cd53
Species: Homo sapiens
Database: Harmonizome dataset GeneRIF Biological Term Annotations
Description: CD53 molecule. The protein encoded by this gene is a member of the transmembrane 4 superfamily, also known as the tetraspanin family. Most of these members are cell-surface proteins that are characterized by the presence of four hydrophobic domains. The proteins mediate signal transduction events that play a role in the regulation of cell development, activation, growth and motility. This encoded protein is a cell surface glycoprotein that is known to complex with integrins. It contributes to the transduction of CD2-generated signals in T cells and natural killer cells and has been suggested to play a role in growth regulation. Familial deficiency of this gene has been linked to an immunodeficiency associated with recurrent infectious diseases caused by bacteria, fungi and viruses. Alternative splicing results in multiple transcript variants encoding the same protein. [provided by RefSeq, Jul 2008] (NCBI Entrez Gene Database, 963)
Set type: biological term
Association: gene-biological term associations from literature-supported statements describing functions of genes
Measurement: association by literature curation

Genes (2):
CD53, TNF
